Organism: Arabidopsis thaliana
Source: Gene Ontology annotations
Aspect: molecular function
Evidence codes: IBA biological aspect of ancestor; IMP mutant phenotype

Genes annotated directly (2):
- XIE (Myosin family protein with Dil domain-containing protein): enables, IMP PMID:26358416; IBA
- XIC (Myosin family protein with Dil domain-containing protein): enables, IMP PMID:26358416; IBA

Genes annotated directly: enables, IBA (15):
XIK, VIIIA, XIB, XI-I, ATM2, MYA1, XIJ, XIA, ATM1, XIH, XIF, XID, XIG, VIIIB, MYA2

GO term: microfilament motor activity
A motor activity that generates movement along a microfilament, driven by ATP hydrolysis.
Identifier: GO:0000146
Synonyms: actin filament motor activity; actin-activated ATPase activity; actin-dependent ATPase activity; actin-filament motor activity
Parent terms: is a cytoskeletal motor activity; is a polypeptide conformation or assembly isomerase activity; is a ATP-dependent activity
